# mitral valve insufficiency

Organism: Xenopus tropicalis
Source: Alliance of Genome Resources disease annotations
Evidence codes: IEA electronic annotation

Backflow of blood from the LEFT VENTRICLE into the LEFT ATRIUM due to imperfect closure of the MITRAL VALVE. This can lead to mitral valve regurgitation.

Associated genes (1):
- map3k7 (mitogen-activated protein kinase kinase kinase 7): implicated via orthology, IEA based on MAP3K7 (Hsa)

Identifier: DOID:11502
Synonyms: congenital insufficiency of mitral valve; congenital mitral insufficiency; congenital mitral malformation; congenital mitral regurgitation; mitral incompetence; mitral insufficiency
Parent terms: is a mitral valve disease
